GO0044459 plasma membrane part
Rattus norvegicus, miEAA, miRWalk GO mature

microRNAs (1):
- rno-miR-1-3p
